Organism: Caenorhabditis elegans
Source: Alliance of Genome Resources curated wild-type expression

Genes expressed here (1):
- lin-29 (C2H2-type domain-containing protein;Zinc finger transcription factor lin-29): (Nematoda Life Stage, immunohistochemistry) PMID:9986728

Structure: B.arpaa
post-embryonic cell of pedigree B.arpaa, only present in males.
Identifier: WBbt:0007829
Parent terms: is a post-embryonic cell
